oxytocin
Homo sapiens, Probes & Drugs

Targets (4):
- AVPR2 (arginine vasopressin receptor 2): biochemical pActivity 5.81
- OXTR (oxytocin receptor): biochemical pActivity 9.23
- AVPR1A (arginine vasopressin receptor 1A): biochemical pActivity 6.91
- AVPR1B (arginine vasopressin receptor 1B): biochemical pActivity 5.75
